Organism: Homo sapiens
Source: Enrichr library Rummagene transcription factors
Set type: gene sets mined from supplementary tables of open-access papers
Resource: https://rummagene.com/

Genes (30):
NADK, MXD1, GCA, MBOAT7, CUX1, ARAP1, CSF3R, GAB4, MAP3K11, NDEL1, BASP1, DYSF, LAT2, MGAM, AQP9, ACSL1, NUMB, BCL6, ATP6V1B2, PELI2, ADAM8, C5AR1, LYN, CEBPB, GAB2,
KLHL2, IFNGR2, MSL1, MSRB1, MYO1F

Set: PMC9510835-Table 2.docx-54-MXD1 MXD1
Study: PMC9510835
